Organism: Homo sapiens
Source: Enrichr library CCLE Proteomics 2020
Set type: proteins with high abundance in a cell line or tissue by mass spectrometry
Resource: https://portals.broadinstitute.org/ccle

Genes (267):
ABLIM2, ACTL6B, ADCY6, AFAP1L1, AIF1L, ALS2CL, AMER1, ANKRD2, ANKS6, ARHGEF39, ARID4A, ARID4B, ARK2N, ASB8, ASRGL1, ASXL1, B3GALT5, BAIAP2, BAP1, BIN1, BRK1, C16orf96, C3orf52, CACNA1C, CACNB3,
CAPN8, CASKIN1, CASKIN2, CCDC120, CCDC51, CCDC85C, CCHCR1, CD22, CD40, CDCA2, CDH5, CDKN1C, CHAF1A, CHAF1B, CHDH, CNOT7, CNTNAP3, COX11, COX6A1, COX7A2, COXFA4, CSNK1G2, CTDSPL, CYP4F22, DAG1,
DBP, DBX1, DDX42, DENND1B, DGLUCY, DHRS2, DUSP16, DUSP28, ECI1, ECT2, EDAR, ELFN2, EMC6, EPB41L5, EPS8L1, ERAL1, EREG, EXOC6, FAM184B, FAM219B, FANCD2, FBXO11, FBXO17, FER1L4, FHIT,
FHOD3, FIGN, FLRT3, FREM2, FRS2, FUT1, FYCO1, GALNT12, GALNT13, GALNT14, GARRE1, GAS2L3, GFAP, GHDC, GPRC5C, GRB14, GRM5, GSTZ1, GTF2I, H1-0, H1-6, HADH, HAVCR1, HELLS, HGD,
HLTF, HMGN3, HMGN5, HNF1B, HOGA1, HOMER1, IKBKE, ING3, JADE2, KANSL1, KANSL2, KAZN, KIAA1549L, KITLG, KLF10, LGALS3BP, LIG1, LLGL2, LRRC45, LRRC53, MAB21L1, MACROD1, MARK4, MASTL, MCOLN3,
METTL4, MFAP5, MGMT, MISO1, MKI67, MLLT10, MSRB2, MTHFD2L, N4BP3, NDUFA3, NIPSNAP1, NLRC5, NOVA2, NPR2, NPTX1, NRIP1, NUDT6, NUDT9, NUP210, OSBPL10, OXNAD1, P2RY2, PADI1, PARD3, PARD6B,
PARD6G, PAX8, PCBD2, PCGF2, PCSK9, PHF10, PHF20, PHLDA2, PLAG1, PLCB4, PLCD3, PLD6, PLEKHA1, PLEKHA4, PLK2, PNPLA4, POLE2, POMK, POU3F3, PPP1R9A, PRKCZ, PRPF40B, PTGS1, PTPN3, PTPRH,
PTPRN2, PYGM, QTMAN, RAB6B, RALBP1, RASSF7, RBSN, RDH13, RGL1, RPUSD1, RSBN1L, RTL6, SAMD12, SCAP, SCIN, SCOC, SDHA, SDHAF2, SDHAF4, SEC14L1, SELENOT, SERPINI1, SESN1, SETD2, SFMBT1,
SFXN1, SH2D3A, SHC3, SHQ1, SIGLEC5, SINHCAF, SIPA1L3, SIRT6, SKA2, SLC20A2, SLC25A26, SLC36A1, SLC39A13, SLC9A3, SLMAP, SMPDL3B, SNRPA, SORL1, SOWAHD, SPHK2, SPOP, SPOPL, SPP1, SPSB2, SSH2,
STRN4, STX10, SUGCT, SULT1B1, SUOX, SYDE2, TASOR, TBC1D32, TCAIM, TCF7L2, TDRKH, TENM1, TJP1, TJP3, TMEM160, TNFAIP1, TNFSF9, TONSL, TOP2A, TRIL, TRIM35, TRIML2, TRMO, TSPYL5, TTLL5,
UBN1, VEPH1, VTI1A, WDR45B, WWC1, ZBTB35, ZDHHC18, ZFAT, ZFHX4, ZNF341, ZNF358, ZNF419, ZNF445, ZNF525, ZNF611, ZNF616, ZNF761

Gene list: HEC1A ENDOMETRIUM TenPx31
